microRNA set: GO0008179 adenylate cyclase binding
Species: Homo sapiens
Database: miEAA, miRWalk GO mature

microRNAs (6):
hsa-miR-877-3p, hsa-miR-183-5p, hsa-miR-26b-5p, hsa-miR-186-5p, hsa-miR-1-3p, hsa-miR-181a-5p
